Set: NADPH binding
Species: Homo sapiens
Database: Harmonizome dataset GO Molecular Function Annotations 2023
Description: Interacting selectively and non-covalently with the reduced form, NADPH, of nicotinamide-adenine dinucleotide phosphate, a coenzyme involved in many redox and biosynthetic reactions. (Gene Ontology, GO_0070402)
Link: http://amigo.geneontology.org/amigo/term/GO:0070402
Set type: molecular function
Association: gene-molecular function associations from curated gene annotations
Measurement: association by literature curation

Genes (14):
CBR3, CBR4, CRYZ, DECR1, DHFR, DUS2, GRHPR, HMGCR, KCNAB1, LBR, MTRR, NDOR1, QDPR, TP53I3
